Disease: extrinsic cardiomyopathy
Species: Homo sapiens
Database: Alliance of Genome Resources disease annotations
Description: A cardiomyopathy that is characterized by the pathology occurring outside of the myocardium.
Identifier: DOID:3978
Parent terms: is a cardiomyopathy
Child terms with annotated genes: alcoholic cardiomyopathy (6); myocarditis (59)
Evidence codes: IEA electronic annotation; IEP expression pattern

Associated genes (2):
- PFKFB3 (6-phosphofructo-2-kinase/fructose-2,6-biphosphatase 3): implicated via orthology, IEA based on Pfkfb3 (Mmu)
- CCN1 (cellular communication network factor 1): marker, IEP PMID:15117851

Further genes annotated to more specific terms (64):
ACE, ADAM17, ADRB2, AGER, CASP3, CAV1, CAV2, CCL2, CD28, CD40, CD40LG, CD55, CTLA4, CX3CL1, CXCL10, CXCR3, CYP11B1, EGFR, FGL2, FOXP3, GJA1, GRK2, GSN, HAMP, HLA-DQB1,
HMGB1, HSPA5, ICAM1, ICOS, IL10, IL13, IL17A, IL22, IL6, ITGB2, KCNA5, LCN2, MIF, MIR146B, MYH6, NOS1, PPA1, PPA2, PPARG, PTGER4, REG3A, REG3G, RORC, RPS6, RXRA,
S100A8, S100A9, SELE, SIRT1, SLC25A4, SMAD3, SPP1, STAT6, TNFRSF11A, TNFRSF11B, TNFSF11, TNXB, TXN, VCAM1
